# tnf

Organism: Homo sapiens
Source: Harmonizome dataset GeneRIF Biological Term Annotations
Set type: biological term
Association: gene-biological term associations from literature-supported statements describing functions of genes
Measurement: association by literature curation

tumor necrosis factor. This gene encodes a multifunctional proinflammatory cytokine that belongs to the tumor necrosis factor (TNF) superfamily. This cytokine is mainly secreted by macrophages. It can bind to, and thus functions through its receptors TNFRSF1A/TNFR1 and TNFRSF1B/TNFBR. This cytokine is involved in the regulation of a wide spectrum of biological processes including cell proliferation, differentiation, apoptosis, lipid metabolism, and coagulation. This cytokine has been implicated in a variety of diseases, including autoimmune diseases, insulin resistance, and cancer. Knockout studies in mice also suggested the neuroprotective function of this cytokine. [provided by RefSeq, Jul 2008] (NCBI Entrez Gene Database, 7124)

Genes (280):
ADAM17, ADIPOQ, ADIPOR2, AGER, AGT, AIMP1, AKT1, APBB2, APLN, APOA1, APOE, ARF6, ARHGEF26, BAX, BCL2, BCL3, BDNF, BID, BIRC5, BMPR2, BNIP3, BTK, CALR, CAMP, CASP10,
CASP3, CCL2, CCL4, CCR2, CD14, CD40, CD8A, CDK9, CEBPB, CERT1, CFL1, CFLAR, CFTR, CHGA, CHUK, CLOCK, CNR2, CREB1, CRP, CSF2, CSF3, CTNNA1, CTNNB1, CTSB, CX3CL1,
CXCL10, CXCL8, DAB2, DAPK1, DDB2, DUSP14, EDA, EGF, EGFR, EIF2AK2, ELAVL1, ENG, ENTPD1, EPHB2, ERBB4, ERCC4, ESR1, ETS1, F10, F2RL1, FAS, FASLG, FOXO1, FOXP3, FUT4,
GDF15, GOLGA4, GPX1, GPX3, GRN, HBEGF, HCK, HGF, HLA-A, HLA-B, HLA-DQA1, HLA-DQB1, HLA-DRB1, HLA-DRB3, HMGCR, HMOX1, HNRNPD, HP, HSPA8, ICAM1, ID1, IER3, IFN1@, IFNA10, IFNA17,
IFNG, IGF1R, IKBKB, IKBKE, IL10, IL10RA, IL11, IL12B, IL12RB1, IL15, IL15RA, IL16, IL17A, IL18, IL1A, IL1B, IL1R1, IL2, IL24, IL3, IL32, IL33, IL4, IL4R, IL6,
IPO8, IRAK1, IRAK2, IRF3, IRF5, ITGAL, JAG1, JUN, KDR, KHDRBS1, KL, KPNB1, LEP, LEPR, LIF, LIMK1, LOX, LRRFIP1, LST1, LTA, LTB, MAP1LC3A, MAP2K2, MAP3K10, MAP3K11,
MAP3K14, MAP3K7, MAP3K8, MAP4K5, MAPK1, MAPK14, MAPK3, MAPK8, MIF, MIR125B1, MIR125B2, MMP1, MMP9, MSR1, MYD88, MYLK, NAMPT, NCAM1, NFE2L2, NFKB1, NGF, NKAP, NOD2, NOS3, NOTCH2,
NR3C1, NR5A2, OLFM4, OPRM1, OTULIN, P2RY6, PABPC1, PAK4, PGR, PIK3CD, PIM2, PLEKHO1, POU2F1, PPP1CA, PRKACA, PRKCZ, PROC, PROCR, PSEN1, PTEN, PTGS2, PTPN6, RACK1, RBCK1, RELA,
RELB, RELL1, RELL2, RETN, RFK, RIGI, RIPK1, RNF216, RNF31, S100A12, SCAP, SERPINA3, SERPINE1, SERPINF1, SFTPB, SH3KBP1, SIRT4, SMAD1, SMAD5, SMAD7, SMAD9, SOCS3, SOD2, SOST, SPHK1,
SQSTM1, SRC, SSB, ST3GAL4, TEK, TERT, TFG, TFPI2, TGFB1, TGFBR1, TGFBR2, THBS2, TICAM1, TLR2, TLR3, TLR4, TLR8, TLR9, TNF, TNFAIP3, TNFRSF12A, TNFRSF13B, TNFRSF13C, TNFRSF14, TNFRSF17,
TNFRSF18, TNFRSF1A, TNFRSF1B, TNFRSF6B, TNFRSF9, TNFSF10, TNFSF11, TNFSF12, TNFSF13B, TNFSF14, TNFSF15, TNFSF9, TNIP3, TP53, TPP1, TRADD, TRAF1, TRAF2, TRAF5, TRAF6, TRAF7, TRIM21, TRIM8, USP2, VCAM1,
WNT2B, WNT9B, XIAP, XPO1, XPO7
